Organism: Caenorhabditis elegans
Source: WormEnrichr library GO Molecular Function GeneRIF
Set type: genes linked to the term through PubMed papers that mention both

Genes (16):
- rde-2 (CABIT domain-containing protein;SH2 domain-containing protein)
- fbf-1 (Fem-3 mRNA-binding factor 1)
- exo-3 (DNA-(apurinic or apyrimidinic site) endonuclease;exodeoxyribonuclease III)
- gld-2 (Poly(A) RNA polymerase gld-2;polynucleotide adenylyltransferase)
- eri-1 (3'-5' exonuclease eri-1)
- crn-5 (Exosome complex component RRP46 homolog)
- paxt-1 (Partner of xrn-2 protein 1)
- xrn-2 (5'-3' exoribonuclease 2 homolog)
- apn-1 (Apurinic-apyrimidinic endonuclease)
- wrn-1 (ATP-dependent helicase wrn-1)
- mut-7 (Exonuclease mut-7)
- dcs-1 (5'-(N(7)-methyl 5'-triphosphoguanosine)-;m7GpppX diphosphatase)
- ccf-1 (CCR4-NOT transcription complex subunit 7)
- bpnt-1 (3'(2'),5'-bisphosphate nucleotidase 1)
- mrt-1 (5' exonuclease Apollo)
- gld-1 (Female germline-specific tumor suppressor gld-1)

Gene set: 5'-3' exonuclease activity (GO:0008409)
